Organism: Mus musculus
Source: Enrichr library miRTarBase 2017
Set type: experimentally supported targets of a microRNA
Resource: http://mirtarbase.mbc.nctu.edu.tw/

Genes (14):
Sh2d4a Rs1 Ubn2 Glcci1 Dzip3 Ulk1 Ado Mtpn Cpne9 Pigv Rab3c Snrpb2 Gng2 Dcbld2

Gene set: mmu-miR-693-5p
